# cellular response to hydrogen sulfide

Organism: Sus scrofa
Source: Gene Ontology annotations
Aspect: biological process
Evidence codes: IEA electronic annotation

Any process that results in a change in state or activity of a cell (in terms of movement, secretion, enzyme production, gene expression, etc.) as a result of a hydrogen sulfide stimulus.

Genes annotated directly (1):
- KDR (kinase insert domain receptor): involved in, IEA

Identifier: GO:1904881
Synonyms: cellular response to dihydridosulfur; cellular response to sulfane
Parent terms: is a cellular response to chemical stimulus; is a response to hydrogen sulfide
